Organism: Homo sapiens
Source: Enrichr library lncHUB lncRNA Co-Expression
Set type: genes whose expression correlates most with the named gene across public RNA-seq samples
Resource: https://amp.pharm.mssm.edu/lnchub/

Genes (100):
ANAPC10, ANAPC4, BAG4, BCCIP, CENPH, CFAP20DC, CGB1, CGB2, CGB3, CGB5, CGB7, CGB8, CHODL, CSAG1, CSMD3, CT47A1, CT47A10, CT47A11, CT47A12, CT47A2, CT47A3, CT47A4, CT47A5, CT47A6, CT47A7,
CT47A8, CT47A9, CT47B1, DDHD2, DEFB116, EDN3, EIF1AD, EIF4EBP1, ELOC, EMILIN1, ERLIN2, FGF23, FMR1NB, GNS, HBE1, HSF2BP, JAML, KCNT1, LOXL3, LRRC52, LSM1, MAGEA11, MAGEB1, MAGEB18, MAGEB2,
MAGEB3, MAGEB6B, MAGEC1, MAGEC2, MAGEC3, MEA1, MSX1, MTLN, MTRNR2L8, NAA11, NCAM2, NOC2L, NUDT17, OR10J5, OR2T34, OR51B5, OR5K4, P2RX6, PAGE2, PAGE2B, PAGE3, PAGE5, PANX3, PFDN4, PHF13,
PLA2G2C, PLAC1, PPIAL4H, PPP4R3C, PRPF19, PRSS51, PTH, RHCE, RTL1, SCX, SLC20A1, SLC35F4, SLCO6A1, SPINDOC, SRP54, SRPX, TAAR2, TEX13A, TEX29, TGIF2LY, THEM4, TNFRSF10D, TUBA3C, XAGE5, ZNF692

Gene set: LINC01256
